# GOBP_MACROPHAGE_FUSION

Organism: Mus musculus
Source: MSigDB 2026.2.Mm, GO biological process

macrophage fusion

Members (10):
- Dcstamp (dendrocyte expressed seven transmembrane protein)
- Cd81 (CD81 antigen)
- Trem2 (triggering receptor expressed on myeloid cells 2)
- Stat1 (signal transducer and activator of transcription 1)
- Ocstamp (osteoclast stimulatory transmembrane protein)
- Cd44 (CD44 antigen)
- Smarca4 (SWI/SNF related, matrix associated, actin dependent regulator of chromatin, subfamily a, member 4)
- Dnmt1 (DNA methyltransferase 1)
- Adam9 (ADAM metallopeptidase domain 9)
- Tyrobp (TYRO protein tyrosine kinase binding protein)

Exact source: GO:0034238
